# Renal carcinoma

Organism: Homo sapiens
Source: DisGeNET, all sources
Class: Neoplastic Process

Score 0.3 or more (5):
- FLCN (folliculin)
- FH (fumarate hydratase)
- VHL (von Hippel-Lindau tumor suppressor)
- BAP1 (BRCA1 associated deubiquitinase 1)
- NF2 (NF2, moesin-ezrin-radixin like (MERLIN) tumor suppressor)

Score 0.1 to 0.3 (13):
FOSL2, JUN, JUNB, JUND, FOSL1, MTOR, EGFR, IL2, TFE3, VEGFA, CD274, LARP6, MIR21

Score below 0.1, mostly text-mined (647):
MET, CTNNB1, HIF1A, TP53, EPAS1, CXCR4, BCL2, CA9, MITF, MALAT1, PIK3CA, PIK3CB, PIK3CD, PIK3CG, PTEN, TSC2, TFEB, SPOP, TNFSF10, AKT1, EPO, IFNA1, IFNA13, MYC, ABCB1,
SDHB, RNF139, B2M, CAV1, CD44, CDKN1B, CSF2, CTLA4, SARDH, FHIT, GSTM1, GSTT1, HLA-G, KDR, MDM2, PTHLH, CXCL12, SORD, STAT3, TGFB1, TNF, CFLAR, SLC16A4, SLC16A3, RALBP1,
SDS, RASSF1, TBC1D9, HAVCR1, SETD2, BHD, PBRM1, ACKR3, FNIP2, JADE1, AMER1, MIR106B, MIR122, MIR210, PLIN2, ALB, KLK3, CALM1, CALM2, CALM3, CASP1, CASP3, KRIT1, CDKN2A, CEACAM5,
ABCC2, KLF6, DIO1, EZH2, FN1, FOLH1, GABPA, HNF4A, HSF1, IFNG, IL6, IL10, KIT, EPCAM, MCAM, MMP1, MSH2, NFE2L2, PRKN, PDCD1, PIK3R1, PKM, PVT1, S100A8, SMARCA1,
SNAI1, SPP1, TCF21, TGFA, VDR, VIM, CUL1, PROM1, SQSTM1, ABCG2, CLOCK, PCLAF, ZEB2, MYBBP1A, COPS5, KDM6B, DKK3, NDUFA13, FBXW7, KDM3A, MUL1, CAMKMT, TCHP, TMEM106A, CBLL2,
ZBTB7C, MIR155, MIR182, MIR183, MIR23B, MAP1LC3C, DUXAP8, NAT2, ABO, ACO2, ACVR2B, ADAM10, AFP, AGER, AGTR1, AHR, ALDH9A1, ALK, ALOX5, SLC25A5, ANXA2, ANXA5, APAF1, APOA1, APOH,
ARG2, ATP1A1, ATP12A, ATP4A, AVP, BBS2, CCND1, BRCA1, BRAF, BSG, BTG1, DDR1, CALCA, CASP5, CASP8, CAV2, RUNX2, RUNX1, RUNX3, CCND3, CCNG2, CD28, CD40LG, CD74, CDH6,
CDH11, CDK2, CDK5, CDKN1A, CDKN2B, CDR2, CEACAM3, CEACAM7, CLTC, CCR4, COL1A1, COL4A3, COMT, CREB1, CRH, CRHBP, CRY2, CRYZ, VCAN, CTAG1B, CTSB, CTSG, CTSK, CYP11B1, CYP11B2,
CYP17A1, DAPK1, DBP, ACE, DDT, DECR1, DEFB1, TIMM8A, DLD, DMRT1, E2F1, EDN1, EGF, EGR1, ELF5, EPHA3, EPHB2, ERCC4, F12, PTK2B, FASN, FKBP1A, FKBP1AP1, FKBP1AP2, FKBP1AP3,
FKBP1AP4, FOXM1, FRK, FRZB, NR5A1, G6PD, GABPB1, GATA3, GDF9, GJB1, GPC3, GLO1, CXCR3, GPX1, GPX3, GRN, GRP, GSK3B, GTF2H1, HGF, HLA-C, HMOX1, HNRNPA1, HOXB@, HOXB1,
HOXB2, HOXB3, HOXB4, HOXB5, HOXB6, HOXB7, HOXB8, HOXB9, HOXC@, HRAS, HRC, HSP90AA1, HSPD1, ICAM1, IDH1, IFI27, IFN1@, IFNA2, IFNA17, IGF1, IGF1R, IGFBP7, IL2RA, CXCL8, IL13,
IL18, IDO1, INSRR, ISG20, ITGB2, KIR3DL1, KISS1, KIF11, L1CAM, LDHA, LEP, LIFR, LOXL2, MARCKS, MC2R, MCL1, ME1, KITLG, MME, MMP2, MMP13, MMP16, MT-CO2, MUC1, MYB,
MYCL, NGFR, NME1, NPAS2, SLC11A2, NTRK1, ROR1, NUCB2, ODC1, OGG1, PRDX1, PAK1, PAX2, PCNA, PDGFA, PDK1, PER1, SERPINA1, PIK3R2, PIN1, PKD1, PLAG1, PLAU, PLK1, PPARG,
PRCC, PRKCA, MAPK1, MAPK3, MAPK8, MAPK13, MAP2K1, PRKX, PRNP, PRODH, PROS1, PSG2, PSMA5, PSMD9, PTH, PTGS2, PYCR1, RAB27B, RAP1GAP, RCN1, RELA, REN, RHEB, RIT2, ROCK1,
RORA, RPS15A, S100A1, S100A11, S100B, CCL2, SDHA, SDHC, SDHD, SET, SFPQ, SFRP1, SFRP2, SFRP5, SRSF1, SRSF2, SGK1, SHBG, SKP2, SLC2A1, SLC12A3, SLC16A1, SLC22A3, SOD2, SPARC,
STAT5A, STAT5B, SYK, SYT1, ADAM17, TAFAZZIN, ELOC, TCF4, TBX3, TEK, TGM2, THOP1, THRB, TIMP1, TIMP3, TP73, TRPC4, TSC1, TYMS, UGT1A, UGT2B7, UQCRFS1, KDM6A, NSD2, WT1,
XPO1, XRCC1, ZFX, ZNF99, ZNF154, BTG2, PAX8, MLRL, KDM5C, ARID1A, PPM1D, COPS3, RIPK1, ADAM9, NR1I2, ARHGEF7, SPHK1, MBD2, TOP3B, SELENBP1, SART1, RGN, LATS1, CBFA2T2, DCLK1,
MTA2, PTTG1, KLF4, TRIP11, NHERF1, NTN1, QKI, AIM2, NPEPPS, KIF20B, FEZ1, MAML1, KEAP1, MELK, DLEC1, NR1D2, USH1C, SGK2, NAMPT, DHRS2, PLIN3, PAK4, NDRG1, CIB1, ZNRD2,
CXCL13, P3H4, POSTN, NPRL2, KHDRBS1, DCTN6, CHL1, GIPC1, NES, PGRMC1, NMU, PPARGC1A, COPS8, ESM1, LZTS1, WIF1, KLF8, PHLDA1, NLRP1, PLA2R1, DKK1, ZNF609, KANK1, PPP1R13B, CRTC1,
SIRT3, SF3B3, CABIN1, AMACR, NUP62, GABARAPL1, PRDX5, RCHY1, SOSTDC1, CHMP2B, CACYBP, DKK2, IL37, PDCD4, RPS6KA6, TMEM97, PYCARD, TBK1, UHRF1, OSGIN1, PSAT1, NOX4, F11R, DERL2, TMED7,
ADIPOR1, APH1A, ING4, DCTN4, HSPA14, PLAC8, ZBTB7A, GDE1, CCHCR1, DLL4, PPP1R12C, MKS1, PINX1, TESC, TMEM45A, RADIL, AP5M1, PANX2, CHPT1, CIAPIN1, NDRG2, STAMBPL1, KLHL1, EPB41L5, CXCL16,
LRRC4, NOD2, GORASP1, CDCP1, WNK1, TRPM8, MCPH1, NANOG, DHDDS, GRHL2, ZC3H12A, CDK5RAP3, TET1, PPP1R2C, CD276, COL18A1, VMP1, ARHGAP24, BCL2L12, JAM3, AKT1S1, SYVN1, HAVCR2, SLC49A4, ATG16L2,
STARD13, DERL3, CHRDL1, TBCK, TTYH2, MUC16, FNIP1, EGLN2, FOXP4, TWIST2, TMEM132D, CIBAR1, TTBK2, CREB3L4, C1orf52, GPBAR1, KLHDC8B, C4orf46, UNC5B, HEPACAM, HOXA11-AS, CTAG1A, STXBP4, FNDC5, MIR23AHG,
SACK1H, ZAR1, TICAM2, TMIGD1, LINC01194, MIRLET7I, MIR106A, MIR10B, MIR125A, MIR133A2, MIR137, MIR141, MIR145, MIR154, MIR17, MIR184, MIR199B, MIR200A, MIR200C, MIR203A, MIR205, MIR206, MIR211, MIR223, MIR224,
MIR27A, MIR27B, MIR320A, MIR33A, MIR93, MIR99A, MIR17HG, PRDM16-DT, MIAT, MIR346, MIR375, DUXAP9, MIR429, MIR363, MIR452, MIR490, MIR146B, MIR494, MIR497, MIR510, MIR455, LINC00273, HNRNPA1P10, MIR576, MIR588,
MIR622, MIR630, NBAT1, OCTN3, SYCE1L, FILNC1, CD24, KLLN, UBAC2-AS1, TMED7-TICAM2, MIR1260B, MICA, EGFR-AS1, RAB4B-EGLN2, ERVE-4, LINC-ROR, IRAIN, MTCO2P12, LINC01852, LNCARSR, H3P23, H3P10

UMLS: C1378703
